Phenotype: sensitive to ferrozine
Species: Schizosaccharomyces pombe
Database: PomBase single-locus phenotype annotations
Description: A phenotype observed in the vegetative growth phase of the life cycle in which cells show increased sensitivity to ferrozine. Cells stop growing (and may die) at a concentration of ferrozine that allows wild type cells to grow.
Identifier: FYPO:0004669
Synonyms: hypersensitive to ferrozine; sensitive to ferrozine during vegetative growth; sensitive to ferrozine(2-)
Parent terms: is a increased sensitivity to chemical during vegetative growth

Genes whose perturbation gives this phenotype (2):
- ctr4 (Cu(2+) transporter complex subunit Ctr4): ctr4delta (deletion, cell growth assay) PMID:10593913
- cuf1 (Cu-sensing transcription factor Cuf1): cuf1delta (deletion, cell growth assay) PMID:10593913
